Organism: Mus musculus
Source: SMPDB, Enrichment Map gene sets
Note: members projected from human orthologs

Genes (13):
- Aadat (aminoadipate aminotransferase)
- Gcdh (glutaryl-Coenzyme A dehydrogenase)
- Dld (dihydrolipoamide dehydrogenase)
- Aldh7a1 (aldehyde dehydrogenase family 7, member A1)
- Aass (aminoadipate-semialdehyde synthase)
- Slc7a2 (solute carrier family 7 (cationic amino acid transporter, y+ system), member 2)
- Dlst (dihydrolipoamide S-succinyltransferase)
- Acat1 (acetyl-Coenzyme A acetyltransferase 1)
- Pipox (pipecolic acid oxidase)
- Echs1 (enoyl Coenzyme A hydratase, short chain, 1, mitochondrial)
- Slc25a2 (solute carrier family 25 (mitochondrial carrier, ornithine transporter) member 2)
- Hadh (hydroxyacyl-Coenzyme A dehydrogenase)
- Dhtkd1 (dehydrogenase E1 and transketolase domain containing 1)

Pathway: Saccharopinuria Hyperlysinemia II
Identifier: SMP0000239
